negative regulation of respiratory burst involved in inflammatory response
Bos taurus, Gene Ontology annotations

Any process that decreases the rate, frequency or extent of a phase of elevated metabolic activity, during which oxygen consumption increases made as a defense response ; this leads to the production, by an NADH dependent system, of hydrogen peroxide (H2O2), superoxide anions and hydroxyl radicals.

Identifier: GO:0060266
Parent terms: is a negative regulation of immune effector process; is a negative regulation of innate immune response; is a negative regulation of inflammatory response; is a negative regulation of multicellular organismal process; is a regulation of respiratory burst involved in inflammatory response; is a negative regulation of respiratory burst; is a regulation of cell development
Regulates: negatively regulates respiratory burst involved in inflammatory response
Aspect: biological process
Evidence codes: IEA electronic annotation

Genes annotated directly (1):
- GRN (granulin precursor): involved in, IEA
